# Experimental Leukemia

Organism: Rattus norvegicus
Source: Rat Genome Database disease ontology annotations
Evidence codes: IAGP association of genotype and phenotype; ISO sequence orthology

Leukemia induced experimentally in animals by exposure to leukemogenic agents, such as VIRUSES; RADIATION; or by TRANSPLANTATION of leukemic tissues.

Genes annotated directly (9):
- Cbl (Cbl proto-oncogene): treatment, ISO PMID:20890046
- Cbx7 (chromobox 7): ISO PMID:25434821
- Cdkn2a (cyclin-dependent kinase inhibitor 2A): ISO PMID:10090949
- Fgfr1 (Fibroblast growth factor receptor 1): treatment, ISO PMID:22781593
- Il1a (interleukin 1 alpha): treatment, ISO PMID:2117483
- Lat2 (linker for activation of T cells family, member 2): ISO from CTD PMID:32587277
- Nras (NRAS proto-oncogene, GTPase): induces, IAGP PMID:9142215
- Ptpn11 (protein tyrosine phosphatase, non-receptor type 11): ISO from CTD PMID:32417439
- Runx1 (RUNX family transcription factor 1): treatment, ISO PMID:19236814

Identifier: DOID:9004441
Synonyms: Animal Leukemia Model; Animal Leukemia Models; Experimental Leukemias
Parent terms: is a leukemia; is a Experimental Neoplasms
